NAD(P)H oxidase H2O2-forming activity (GO:0016174)
Rattus norvegicus, miEAA, GO Annotations indirect mature

microRNAs (2):
rno-miR-25-3p, rno-miR-92b-3p
